Gene set: ald
Species: Homo sapiens
Database: Harmonizome dataset GeneRIF Biological Term Annotations
Set type: biological term
Association: gene-biological term associations from literature-supported statements describing functions of genes
Measurement: association by literature curation

Genes (16):
ABCD1, ANXA1, ANXA2, CCL2, CYP2E1, EXOSC6, HFE, HMGB1, IL10, IL6, MIR212, PLAT, PLG, PNPLA3, TJP1, TNFRSF1B
